# Congenital plasminogen activator inhibitor type 1 deficiency

Organism: Homo sapiens
Source: Orphanet rare diseases and associated genes

A rare hemorrhagic disorder due to a constitutional haemostatic factors defect characterized by premature lysis of hemostatic clots and a moderate bleeding tendency.

Associated genes (1):
- SERPINE1 (serpin family E member 1): disease-causing germline mutation(s), PMID:9207454

Identifier: ORPHA:465
Parent terms: is a Rare hemorrhagic disorder due to a constitutional coagulation factors defect; is a Serpinopathy with toxic serpin polymerization
